PD230115
Homo sapiens, Probes & Drugs

Targets (9):
- MEN1 (menin 1): biochemical pActivity 4.4
- POLB (DNA polymerase beta): biochemical pActivity 4.4
- RECQL (RecQ like helicase): biochemical pActivity 4.45
- TDP1 (tyrosyl-DNA phosphodiesterase 1): biochemical pActivity 4.35
- MAPT (microtubule associated protein tau): biochemical pActivity 4.7
- ALDH1A1 (aldehyde dehydrogenase 1 family member A1): biochemical pActivity 5.1
- KMT2A (lysine methyltransferase 2A): biochemical pActivity 4.4
- FFP: biochemical pActivity 4.3
- FTL (ferritin light chain): biochemical pActivity 8.15
